# AUCUAAC

Organism: Mus musculus
Source: miEAA, miRBase Seed family mature

microRNAs (1):
mmu-miR-1981-3p
